# REMOXIPRIDE

Organism: Homo sapiens
Source: Probes & Drugs

Targets (18):
- ADRA1A (adrenoceptor alpha 1A): biochemical pActivity 4.95
- ADRA2A (adrenoceptor alpha 2A): biochemical pActivity 5.11
- ADRA2C (adrenoceptor alpha 2C): biochemical pActivity 5.26
- CYP2C19 (cytochrome P450 family 2 subfamily C member 19): biochemical pActivity 4.4
- CYP2D6 (cytochrome P450 family 2 subfamily D member 6 (gene/pseudogene)): biochemical pActivity 6.7
- DRD1 (dopamine receptor D1): biochemical pActivity 5.8
- DRD2 (dopamine receptor D2): antagonist; biochemical pActivity 6.06; drug target
- DRD3 (dopamine receptor D3): antagonist; biochemical pActivity 5.21
- DRD4 (dopamine receptor D4): antagonist; biochemical pActivity 5.41
- DRD5 (dopamine receptor D5): biochemical pActivity 5.8
- HIF1A (hypoxia inducible factor 1 subunit alpha): biochemical pActivity 5.7
- HTR1A (5-hydroxytryptamine receptor 1A): biochemical pActivity 5.4
- HTR2A (5-hydroxytryptamine receptor 2A): other
- HTR2B (5-hydroxytryptamine receptor 2B): biochemical pActivity 5.99; cellular pActivity 5.51
- KCNH2 (potassium voltage-gated channel subfamily H member 2): biochemical pActivity 5.14
- KMT2A (lysine methyltransferase 2A): biochemical pActivity 4.4
- MEN1 (menin 1): biochemical pActivity 4.4
- SIGMAR1 (sigma receptor chaperone 1): antagonist; biochemical pActivity 7.26
